# zinc ion import across plasma membrane

Organism: Canis lupus familiaris
Source: Gene Ontology annotations
Aspect: biological process
Evidence codes: IBA biological aspect of ancestor; IEA electronic annotation

The directed movement of zinc(2+) ions from outside of a cell, across the plasma membrane and into the cytosol.

Genes annotated directly (6):
- SLC39A1 (solute carrier family 39 member 1): involved in, IBA
- SLC39A12 (solute carrier family 39 member 12): involved in, IEA
- SLC39A14 (solute carrier family 39 member 14): involved in, IEA
- SLC39A2 (solute carrier family 39 member 2): involved in, IBA
- SLC39A3 (solute carrier family 39 member 3): involved in, IBA
- SLC39A5 (solute carrier family 39 member 5): involved in, IEA

Genes annotated directly: involved in, IBA; IEA (4):
SLC39A10, SLC39A4, SLC39A6, SLC39A8

Identifier: GO:0071578
Synonyms: zinc II ion plasma membrane import; zinc II ion transmembrane import; zinc import; zinc ion import into cell; zinc uptake
Parent terms: is a zinc ion transmembrane transport; is a inorganic cation import across plasma membrane
